snRNA export from nucleus
Homo sapiens, Gene Ontology annotations

The directed movement of snRNA from the nucleus to the cytoplasm.

Identifier: GO:0006408
Synonyms: snRNA export from cell nucleus; snRNA export out of nucleus; snRNA transport from nucleus to cytoplasm; snRNA-nucleus export
Parent terms: is a RNA export from nucleus; is a snRNA transport
Aspect: biological process
Evidence codes: IBA biological aspect of ancestor; IEA electronic annotation; IMP mutant phenotype; ISS sequence or structural similarity; NAS non-traceable author statement; TAS traceable author statement

Genes annotated directly (4):
- NCBP1 (nuclear cap binding protein subunit 1): involved in, NAS PMID:10786834; IMP PMID:26382858
- NCBP2 (nuclear cap binding protein subunit 2): involved in, NAS PMID:10786834; NAS PMID:7651522; ISS
- PHAX (phosphorylated adaptor for RNA export): involved in, TAS PMID:16687569; IEA; IBA
- NCBP3 (nuclear cap binding subunit 3): involved in, IMP PMID:26382858

Complexes and other annotated entities (2):
- Nuclear cap-binding complex: involved in, NAS PMID:10786834
- Alternative nuclear cap-binding complex: involved in, IMP PMID:26382858
